Gene set: 15026349-Table3b
Species: Homo sapiens
Database: Harmonizome dataset GeneSigDB Published Gene Signatures
Study: PMID:15026349
Link: http://genesigdb.org/genesigdb/signaturedetail.jsp?signatureId=15026349-Table3b
Set type: PubMedID
Association: gene-PubMedID associations by PubMedID of publication reporting gene signature
Measurement: association by data aggregation

Genes (21):
GADD45A, BAX, PIDD1, IGFBP3, PRODH, PCNA, CDKN1A, ENC1, PTGES, BTG2, LGALS7, APAF1, TNFRSF10B, PTEN, MDM2, ATF3, DKK1, BBC3, PMAIP1, GAMT, GADD45B
